GO term: ceramide cholinephosphotransferase activity
Species: Macaca mulatta
Database: Gene Ontology annotations
Description: Catalysis of the reaction: CDP-choline + ceramide = CMP + H+ + sphingomyelin.
Identifier: GO:0047493
Parent terms: is a phosphotransferase activity, for other substituted phosphate groups
Aspect: molecular function
Evidence codes: IBA biological aspect of ancestor; IEA electronic annotation

Genes annotated directly (3):
- SGMS1 (sphingomyelin synthase 1): enables, IBA; IEA
- SGMS2 (sphingomyelin synthase 2): enables, IBA; IEA
- SAMD8 (sterile alpha motif domain containing 8): enables, IBA
